Relations of Homo sapiens BORCS6 in curated interaction databases, through Pathway Commons

BORCS6 interacts with ABI2 (IntAct/BioGRID) [PMID 32296183]; ABRAXAS1 (BioGRID) [PMID 34079125]; AIRIM (IntAct/BioGRID) [PMID 32296183]; ANKRD28 (BioGRID) [PMID 34079125]; ANKRD52 (BioGRID) [PMID 34079125]; ATP6V0A1 (BioGRID) [PMID 26186194]; ATP6V0C (BioGRID) [PMID 33961781]; BAG2 (BioGRID) [PMID 34079125]; BEX2 (IntAct/BioGRID) [PMID 32296183]; BICD2 (IntAct/BioGRID) [PMID 26186194, 28514442, 33961781, 34079125]; BLOC1S1 (IntAct/BioGRID) [PMID 26186194, 28514442, 33961781]; BLOC1S2 (IntAct/BioGRID) [PMID 26186194, 28514442, 33961781]; BLOC1S5 (IntAct/BioGRID) [PMID 26186194, 28514442, 33961781]; BORCS5 (IntAct/BioGRID) [PMID 26186194, 28514442, 33961781]; BORCS7 (IntAct/BioGRID) [PMID 26186194, 28514442, 33961781]; BORCS8 (IntAct/BioGRID) [PMID 26186194, 28514442, 33961781]; C19orf25 (IntAct/BioGRID) [PMID 32296183, 34079125]; C1orf216 (IntAct/BioGRID) [PMID 32296183]; CAMSAP1 (BioGRID) [PMID 34079125]; CAMSAP2 (BioGRID) [PMID 34079125]; CAMSAP3 (BioGRID) [PMID 34079125]; CCDC122 (IntAct/BioGRID) [PMID 26186194, 28514442, 33961781]; CCDC14 (BioGRID) [PMID 34079125]; CCDC18 (BioGRID) [PMID 34079125]; CCDC22 (BioGRID) [PMID 26186194, 34079125].
BORCS6 interacts with CCDC57 (IntAct/BioGRID) [PMID 26186194, 28514442, 33961781]; CCDC77 (BioGRID) [PMID 33961781]; CCHCR1 (IntAct/BioGRID) [PMID 32296183, 33961781, 34079125]; CDK5RAP2 (BioGRID) [PMID 26186194, 33961781, 34079125]; CDR2 (BioGRID) [PMID 34079125]; CEP131 (BioGRID) [PMID 34079125]; CEP135 (IntAct/BioGRID) [PMID 26186194, 28514442, 33961781]; CEP164 (BioGRID) [PMID 34079125]; CEP170 (BioGRID) [PMID 33961781]; CEP192 (BioGRID) [PMID 34079125]; CEP250 (IntAct/BioGRID) [PMID 26186194, 28514442, 33961781, 34079125]; CEP55 (IntAct/BioGRID) [PMID 26186194, 28514442, 34079125]; CEP89 (BioGRID) [PMID 34079125]; CFTR (IntAct) [PMID 36012204]; CLIP2 (BioGRID) [PMID 33961781]; CNTROB (BioGRID) [PMID 34079125]; DCTN2 (IntAct/BioGRID) [PMID 26186194, 28514442, 32296183, 33961781, 34079125]; DGKH (BioGRID) [PMID 34079125]; DISC1 (IntAct/BioGRID) [PMID 26186194, 28514442, 32296183, 33961781]; DNAJA2 (BioGRID) [PMID 34079125]; DTNBP1 (IntAct/BioGRID) [PMID 26186194, 28514442, 33961781, 34079125]; EIPR1 (BioGRID) [PMID 33961781]; ENTR1 (BioGRID) [PMID 34079125]; EPS8 (IntAct/BioGRID) [PMID 25416956]; EXOC4 (BioGRID) [PMID 34079125].
BORCS6 interacts with EXOC8 (IntAct/BioGRID) [PMID 32296183]; EXOG (BioGRID) [PMID 33961781]; EXOSC5 (IntAct/BioGRID) [PMID 32296183]; FAM161B (IntAct/BioGRID) [PMID 32296183]; FAM184A (BioGRID) [PMID 33961781]; FAM9C (IntAct/BioGRID) [PMID 32296183]; FBXO44 (IntAct/BioGRID) [PMID 25416956, 32296183]; FCHSD2 (IntAct/BioGRID) [PMID 32296183]; FGL1 (IntAct/BioGRID) [PMID 26186194, 28514442, 33961781]; FYCO1 (IntAct/BioGRID) [PMID 26186194, 28514442]; GAS8 (IntAct/BioGRID) [PMID 32296183]; GOLGB1 (BioGRID) [PMID 26186194]; GOPC (BioGRID) [PMID 34079125]; GSTM5 (BioGRID) [PMID 33961781]; H3C1 (BioGRID) [PMID 34079125]; H3C10 (BioGRID) [PMID 34079125]; H3C11 (BioGRID) [PMID 34079125]; H3C12 (BioGRID) [PMID 34079125]; H3C2 (BioGRID) [PMID 34079125]; H3C3 (BioGRID) [PMID 34079125]; H3C4 (BioGRID) [PMID 34079125]; H3C6 (BioGRID) [PMID 34079125]; H3C7 (BioGRID) [PMID 34079125]; H3C8 (BioGRID) [PMID 34079125]; HAUS1 (IntAct/BioGRID) [PMID 32296183, 34079125].
BORCS6 interacts with HAUS4 (BioGRID) [PMID 34079125]; HAUS5 (BioGRID) [PMID 34079125]; HAUS8 (BioGRID) [PMID 34079125]; HGS (IntAct/BioGRID) [PMID 32296183]; HNF4A (BIND) [PMID 14988562]; HSBP1 (IntAct/BioGRID) [PMID 26186194, 28514442, 33961781]; HSPA1A (BioGRID) [PMID 34079125]; HSPA1B (BioGRID) [PMID 34079125]; HSPA7 (BioGRID) [PMID 34079125]; IFITM1 (BioGRID) [PMID 34709727]; IFITM3 (BioGRID) [PMID 34709727]; IFT20 (BioGRID) [PMID 34079125]; IFT57 (BioGRID) [PMID 34079125]; IFT74 (IntAct/BioGRID) [PMID 26186194, 28514442, 33961781, 34079125]; INPPL1 (BioGRID) [PMID 34079125]; INSYN1 (IntAct/BioGRID) [PMID 32296183, 33961781]; KANK2 (IntAct/BioGRID) [PMID 32296183]; KIF11 (IntAct/BioGRID) [PMID 26186194, 28514442, 34079125]; KIF20A (BioGRID) [PMID 34079125]; KIF3A (BioGRID) [PMID 34079125]; KNSTRN (IntAct/BioGRID) [PMID 26186194, 28514442, 33961781, 34079125]; KTN1 (IntAct/BioGRID) [PMID 26186194, 28514442, 33961781, 34079125]; KXD1 (IntAct/BioGRID) [PMID 26186194, 28514442, 32296183, 33961781, 34079125]; LAMP2 (BioGRID) [PMID 34079125]; LAMP3 (BioGRID) [PMID 34079125].
BORCS6 interacts with LAMTOR1 (IntAct/BioGRID) [PMID 26186194, 28514442, 33961781, 34079125]; LAMTOR2 (IntAct/BioGRID) [PMID 26186194, 28514442, 32296183, 33961781]; LAMTOR3 (IntAct/BioGRID) [PMID 26186194, 28514442, 33961781]; LAMTOR4 (IntAct/BioGRID) [PMID 26186194, 28514442, 33961781]; LAMTOR5 (BioGRID) [PMID 26186194, 33961781]; LNX1 (IntAct/BioGRID) [PMID 32296183]; LUZP1 (IntAct/BioGRID) [PMID 26186194, 28514442, 33961781]; LYPD3 (BioGRID) [PMID 33961781]; MED21 (IntAct/BioGRID) [PMID 32296183]; MOS (IntAct/BioGRID) [PMID 25416956, 31515488]; MPHOSPH9 (BioGRID) [PMID 34079125]; MT-CYB (BioGRID) [PMID 33961781]; MTCL2 (BioGRID) [PMID 34079125]; MYPOP (BioGRID) [PMID 33961781]; NAV1 (BioGRID) [PMID 34079125]; NCKAP5L (BioGRID) [PMID 34079125]; NDC80 (BioGRID) [PMID 34079125]; NDE1 (IntAct/BioGRID) [PMID 26186194, 28514442, 33961781, 34079125]; NDEL1 (IntAct/BioGRID) [PMID 26186194, 28514442, 32296183, 33961781]; NIN (IntAct/BioGRID) [PMID 26186194, 28514442, 33961781, 34079125]; NTAQ1 (IntAct/BioGRID) [PMID 32296183]; NUP62 (BioGRID) [PMID 34079125]; NUP88 (BioGRID) [PMID 34079125]; ODF2L (IntAct/BioGRID) [PMID 26186194, 28514442, 33961781, 34079125]; OFD1 (BioGRID) [PMID 34079125].
BORCS6 interacts with OSBPL9 (BioGRID) [PMID 34079125]; OSTF1 (BioGRID) [PMID 32296183]; PCNT (BioGRID) [PMID 34079125]; PEX19 (BioGRID) [PMID 34079125]; PIBF1 (IntAct/BioGRID) [PMID 26186194, 28514442, 33961781, 34079125]; PKNOX1 (IntAct/BioGRID) [PMID 32296183]; PLA2G4A (IntAct/DIP/BioGRID) [PMID 18330356]; PPM1B (BioGRID) [PMID 33961781]; PPP6R1 (BioGRID) [PMID 34079125]; PSMC2 (BioGRID) [PMID 34079125]; PSMC3 (BioGRID) [PMID 34079125]; RAB7A (BioGRID) [PMID 34432599]; RAB9A (IntAct/BioGRID) [PMID 29568061, 34079125]; RCOR3 (IntAct/BioGRID) [PMID 32296183]; RGPD5 (BioGRID) [PMID 34079125]; RGPD6 (BioGRID) [PMID 34079125]; RIBC1 (IntAct/BioGRID) [PMID 32296183]; RINT1 (BioGRID) [PMID 33961781, 34079125]; RNF40 (BioGRID) [PMID 26186194]; SASS6 (IntAct/BioGRID) [PMID 26186194, 28514442, 33961781]; SCLT1 (IntAct/BioGRID) [PMID 26186194, 28514442, 33961781]; SELENOT (BioGRID) [PMID 26186194, 33961781]; SHPRH (IntAct/BioGRID) [PMID 25416956]; SIPA1L2 (BioGRID) [PMID 34079125]; SIRT2 (BioGRID) [PMID 34079125].
BORCS6 interacts with SNAP29 (BioGRID) [PMID 34079125]; SNAPIN (IntAct/BioGRID) [PMID 26186194, 28514442, 33961781]; SNX2 (BioGRID) [PMID 34079125]; SPAG5 (IntAct/BioGRID) [PMID 26186194, 28514442, 33961781, 34079125]; SPATS2 (IntAct/BioGRID) [PMID 26186194, 28514442, 33961781]; SPG21 (IntAct/BioGRID) [PMID 32296183]; STXBP4 (BioGRID) [PMID 34079125]; TACC2 (BioGRID) [PMID 32296183]; TACC3 (IntAct/BioGRID) [PMID 26186194, 28514442, 33961781, 34079125]; TBK1 (BioGRID) [PMID 34079125]; TBKBP1 (BioGRID) [PMID 34079125]; TGOLN2 (IntAct/BioGRID) [PMID 29568061]; THOC7 (BioGRID) [PMID 34079125]; TRAF3IP1 (BioGRID) [PMID 34079125]; TRIM37 (IntAct/BioGRID) [PMID 26186194, 28514442, 32908313, 33961781, 34079125]; TRIM56 (BioGRID) [PMID 34079125]; TRIOBP (IntAct/BioGRID) [PMID 26186194, 28514442, 33961781]; UACA (IntAct/BioGRID) [PMID 26186194, 28514442, 33961781, 34079125]; UBB (BioGRID) [PMID 34079125]; UQCC3 (BioGRID) [PMID 33961781]; UQCRB (BioGRID) [PMID 33961781]; UQCRC1 (BioGRID) [PMID 33961781]; UQCRH (BioGRID) [PMID 33961781]; UQCRQ (BioGRID) [PMID 33961781]; USHBP1 (IntAct/BioGRID) [PMID 32296183].
BORCS6 interacts with VPS39 (IntAct) [PMID 34706264]; VPS51 (BioGRID) [PMID 33961781, 34079125]; VPS52 (IntAct/BioGRID) [PMID 32296183, 34079125]; WASHC2A (BioGRID) [PMID 34079125]; WTAP (IntAct/BioGRID) [PMID 29507755, 34079125]; XXYLT1 (BioGRID) [PMID 33961781]; ZNF655 (IntAct/BioGRID) [PMID 32296183]; ZWINT (BioGRID) [PMID 34079125].
BORCS6 is in a complex with BLOC1S1 (IntAct/CORUM) [PMID 14681455, 25898167]; BLOC1S2 (IntAct/CORUM) [PMID 14681455, 25898167]; BORCS5 (IntAct/CORUM) [PMID 14681455, 25898167]; BORCS7 (IntAct/CORUM) [PMID 14681455, 25898167]; BORCS8 (IntAct/CORUM) [PMID 14681455, 25898167]; KXD1 (IntAct/CORUM) [PMID 14681455, 25898167]; SNAPIN (IntAct/CORUM) [PMID 14681455, 25898167].